Organism: Xenopus tropicalis
Source: Gene Ontology annotations
Aspect: biological process
Evidence codes: IBA biological aspect of ancestor; IEA electronic annotation; ISS sequence or structural similarity

Genes annotated directly (4):
- brcc3 (BRCA1/BRCA2-containing complex subunit 3): acts upstream of or within, ISS
- lats2 (large tumor suppressor kinase 2): acts upstream of or within, IEA
- mavs (mitochondrial antiviral signaling protein): acts upstream of or within, IEA
- nek7 (NIMA-related kinase 7): involved in, IBA

GO term: positive regulation of NLRP3 inflammasome complex assembly
Any process that activates or increases the frequency, rate or extent of NLRP3 inflammasome complex assembly.
Identifier: GO:1900227
Synonyms: activation of NALP3 inflammasome complex assembly; positive regulation of NALP3 inflammasome complex assembly; up regulation of NALP3 inflammasome complex assembly; up regulation of NLRP3 inflammasome complex assembly; up-regulation of NALP3 inflammasome complex assembly; up-regulation of NLRP3 inflammasome complex assembly
Parent terms: is a positive regulation of protein-containing complex assembly; is a regulation of NLRP3 inflammasome complex assembly; part of positive regulation of inflammasome-mediated signaling pathway
Regulates: positively regulates NLRP3 inflammasome complex assembly
